GO term: dCTP catabolic process
Species: Rattus norvegicus
Database: Gene Ontology annotations
Description: The chemical reactions and pathways resulting in the breakdown of dCTP, deoxycytidine triphosphate.
Identifier: GO:0006253
Synonyms: dCTP breakdown; dCTP catabolism; dCTP degradation
Parent terms: is a deoxyribonucleoside triphosphate catabolic process; is a pyrimidine deoxyribonucleoside triphosphate catabolic process; is a pyrimidine deoxyribonucleotide catabolic process; is a dCTP metabolic process
Aspect: biological process
Evidence codes: IBA biological aspect of ancestor; ISO sequence orthology; ISS sequence or structural similarity

Genes annotated directly (1):
- Dctpp1 (dCTP pyrophosphatase 1): involved in, ISS; IBA; ISO
